Gene list: TG(22:1(13Z)/20:2n6/20:4(5Z,8Z,11Z,14Z))
Species: Homo sapiens
Database: Harmonizome dataset HMDB Metabolites of Enzymes
Link: http://www.hmdb.ca/metabolites/HMDB51703
Set type: metabolite
Association: protein-metabolite associations by manual literature curation
Measurement: association by literature curation

Genes (34):
- APOA1 (apolipoprotein A1)
- APOA4 (apolipoprotein A4)
- APOA5 (apolipoprotein A5)
- APOB (apolipoprotein B)
- APOC3 (apolipoprotein C3)
- APOE (apolipoprotein E)
- CD36 (CD36 molecule (CD36 blood group))
- CEL (carboxyl ester lipase)
- CES1 (carboxylesterase 1)
- CETP (cholesteryl ester transfer protein)
- CPT1A (carnitine palmitoyltransferase 1A)
- CPT1B (carnitine palmitoyltransferase 1B)
- CPT2 (carnitine palmitoyltransferase 2)
- DGAT1 (diacylglycerol O-acyltransferase 1)
- DGAT2 (diacylglycerol O-acyltransferase 2)
- LIPA (lipase A, lysosomal acid type)
- LIPC (lipase C, hepatic type)
- LIPE (lipase E, hormone sensitive type)
- LIPF (lipase F, gastric type)
- LIPG (lipase G, endothelial type)
- LPL (lipoprotein lipase)
- MGLL (monoglyceride lipase)
- MOGAT1 (monoacylglycerol O-acyltransferase 1)
- MOGAT2 (monoacylglycerol O-acyltransferase 2)
- MOGAT3 (monoacylglycerol O-acyltransferase 3)
- MTTP (microsomal triglyceride transfer protein)
- P4HB (prolyl 4-hydroxylase subunit beta)
- PLB1 (phospholipase B1)
- PNLIP (pancreatic lipase)
- PNLIPRP1 (pancreatic lipase related protein 1)
- PNLIPRP2 (pancreatic lipase related protein 2 (gene/pseudogene))
- PNPLA3 (patatin like domain 3, 1-acylglycerol-3-phosphate O-acyltransferase)
- PNPLA4 (patatin like domain 4, phospholipase and triacylglycerol lipase)
- SLC27A1 (solute carrier family 27 member 1)
